cytoplasm (part 1 of 3)
Schizosaccharomyces pombe, Gene Ontology annotations

The contents of a cell excluding the plasma membrane and nucleus, but including other subcellular structures.

Identifier: GO:0005737
Parent terms: is a cellular anatomical structure; part of intracellular anatomical structure
Child terms with annotated genes: cytoplasmic ubiquitin ligase complex (7); protein phosphatase type 1 complex (4); cytoplasmic exosome (RNase complex) (10); phagophore assembly site (29); mitochondrion (736); vacuole (235); endoplasmic reticulum (563); endoplasmic reticulum-Golgi intermediate compartment (20); Golgi apparatus (368); cytosol (2242); eukaryotic translation initiation factor 2 complex (4); eukaryotic translation initiation factor 2B complex (5); eukaryotic translation initiation factor 3 complex (11); eukaryotic translation elongation factor 1 complex (4); nascent polypeptide-associated complex (2); cytoplasmic microtubule (25); cell cortex (241); alpha,alpha-trehalose-phosphate synthase complex (UDP-forming) (6); acetolactate synthase complex (2); anthranilate synthase complex (2); carbamoyl-phosphate synthase complex (2); protein farnesyltransferase complex (2); Rab-protein geranylgeranyltransferase complex (3); phenylalanine-tRNA ligase complex (2); eukaryotic translation initiation factor 4F complex (4); methionyl glutamyl tRNA synthetase complex (3); glutamate-cysteine ligase complex (2); translation release factor complex (2); membrane coat (31); SNARE complex (19); PAN complex (3); cytoplasmic vesicle (202); N-terminal protein acetyltransferase complex (9); G-protein beta/gamma-subunit complex (2); Atg12-Atg5-Atg16 complex (2); proteasome storage granule (3); pICln-Sm protein complex (5); SMN-Sm protein complex (9); Sid2-Mob1 complex (2); urease complex (1); cytoplasmic ribonucleoprotein granule (64); microbody (38); RAVE complex (3); multi-eIF complex (1); tricarboxylic acid cycle heteromeric enzyme complex (6); perinuclear region of cytoplasm (33); signal recognition particle (6); Ski complex (3); phagophore (3); cytosolic translation preinitiation complex (16); cytoplasmic region (112); cytoplasmic microtubule bundle (1); iron-sulfur cluster assembly complex (16); Atg1/ULK1 kinase complex (5); HSP90-CDC37 chaperone complex (1)
Aspect: cellular component
Further genes annotated only to more specific terms: 1794
Evidence codes: EXP inferred from experiment; HDA high-throughput direct assay; IBA biological aspect of ancestor; IC inferred by curator; IDA direct assay; IEA electronic annotation; IGI genetic interaction; IMP mutant phenotype; ISO sequence orthology; ISS sequence or structural similarity; NAS non-traceable author statement

Genes annotated directly (915):
- dak1: is active in, HDA PMID:10759889
- byr2 (MAP kinase kinase kinase Byr2): is active in, IDA (existence overlaps mitotic cell cycle phase) PMID:12242289 | located in, IEA
- tad2: is active in, ISO; IBA
- SPOM_SPBC29A3.21: is active in, HDA PMID:16823372 | located in, IEA
- pcf3 (CAF assembly factor complex subunit B Pcf3): is active in, HDA PMID:16823372; IBA | located in, IEA
- wtf10: is active in, ISS (part of ascospore) PMID:32032353
- arg82 (inositol polyphosphate kinase): is active in, IBA | located in, EXP PMID:16823372; IEA
- dis1: is active in, HDA PMID:16823372
- SPOM_SPBP4H10.12: located in, EXP PMID:16823372; IEA
- rps2402: located in, EXP PMID:16823372; IEA
- dbl7: is active in, HDA (existence overlaps mitotic cell cycle phase) PMID:22146723
- SPOM_SPAC9E9.04: is active in, HDA PMID:16823372
- SPOM_SPCC622.14: is active in, HDA PMID:16823372 | located in, IEA
- meu18: is active in, HDA PMID:16823372
- nup155 (nucleoporin, WD repeat Nup155): is active in, HDA PMID:16823372 | located in, IEA
- ste7: is active in, HDA PMID:16823372
- pep7: is active in, HDA PMID:16823372
- SPOM_SPAC3H8.04: is active in, HDA (existence overlaps mitotic cell cycle phase) PMID:22146723
- trr1 (thioredoxin reductase Trr1): located in, IEA; ISS
- hsp9: is active in, IDA PMID:22182414
- cce1: is active in, HDA PMID:16823372
- SPOM_SPBP8B7.26: is active in, IDA PMID:16823372 | located in, IEA
- dom34: located in, EXP PMID:16823372; IEA
- fmt1: is active in, HDA PMID:16823372 | located in, IEA
- ftp105: is active in, HDA (existence overlaps mitotic cell cycle phase) PMID:22146723 | located in, EXP PMID:16823372; IEA
- SPOM_SPAC750.06C (uncharacterized protein): is active in, HDA PMID:16823372 | located in, IEA
- cid13: is active in, IDA PMID:12062100 | located in, EXP PMID:16823372; IEA
- ste13: is active in, HDA PMID:16823372
- mmm1: is active in, HDA PMID:16823372
- hsp104: is active in, IDA PMID:24936793; IDA (existence overlaps cellular response to heat) PMID:25543137; IBA | located in, IEA
- sip1: located in, EXP PMID:11859360; EXP PMID:16823372; IEA
- isp3: located in, EXP PMID:24623719; IEA
- rpl2101: located in, EXP PMID:16823372; IEA
- dis2 (type 1 serine/threonine-protein phosphatase catalytic subunit Dis2): is active in, HDA PMID:16823372; IBA
- sum1: is active in, IDA PMID:12006658 | located in, IEA
- mug105 (ubiquitin-fold modifier-specific protease): is active in, HDA (existence overlaps mitotic cell cycle phase) PMID:22146723 | located in, IEA
- fis1: is active in, HDA PMID:16823372
- tsr401: is active in, HDA (existence overlaps mitotic cell cycle phase) PMID:22146723 | located in, IEA
- SPOM_SPAC11D3.08C: is active in, EXP PMID:23813957
- dli1: is active in, IDA PMID:20404563
- vps36: is active in, HDA PMID:16823372 | located in, IEA
- SPOM_SPBC1778.09: located in, EXP PMID:16823372; IEA
- cue2: is active in, IC
- mpf1: is active in, HDA PMID:16823372; IBA
- rps3001 (40S ribosomal protein eS30): located in, EXP PMID:16823372; IEA
- rpl1202: located in, EXP PMID:16823372; IEA
- pmk1: is active in, IDA PMID:16291757; IBA
- sir1: located in, EXP PMID:16823372; IEA
- ssa2 (heat shock protein Ssa2): is active in, IDA PMID:24768994; IDA (existence overlaps single-celled organism vegetative growth phase) PMID:24768994; IBA | located in, IEA
- cdc22: is active in, HDA PMID:16823372
- yme2: is active in, HDA PMID:16823372
- SPOM_SPBC1773.13: located in, EXP PMID:16823372; IEA
- rpl1702: located in, EXP PMID:16823372; IEA
- cdc10: is active in, HDA PMID:16823372; IBA
- SPOM_SPCC1620.06C (ribose-phosphate pyrophosphokinase): is active in, IBA | located in, EXP PMID:16823372; IEA
- gea1: is active in, HDA PMID:16823372; HDA (existence overlaps mitotic cell cycle phase) PMID:22146723 | located in, IEA
- uds1: located in, EXP PMID:16823372; EXP PMID:20460254; IEA
- spd1: is active in, IDA PMID:11069778; IBA | located in, IEA
- pex8: is active in, HDA (existence overlaps mitotic cell cycle phase) PMID:22146723
- rpl2701: located in, EXP PMID:16823372; IEA
- say1: is active in, HDA PMID:16823372 | located in, IEA
- rps20 (40S ribosomal protein uS10): located in, EXP PMID:16823372; IEA
- mog1: is active in, IDA PMID:11290708
- mrpl19: is active in, HDA PMID:16823372 | located in, IEA
- mcp3: is active in, HDA PMID:16823372 | located in, IEA
- SPOM_SPCC330.03C: is active in, HDA PMID:16823372; IBA | located in, IEA
- tef102: is active in, IDA PMID:10526238 | located in, IEA
- rga9: is active in, HDA PMID:16823372; IBA | located in, IEA
- sum2: is active in, HDA PMID:16823372
- lsm1: is active in, IDA PMID:28031482 | located in, ISS; IEA
- ofd2: located in, EXP PMID:16823372; IEA
- spn3: is active in, HDA PMID:16823372
- SPOM_SPAC1687.07: is active in, HDA PMID:16823372
- ptl3: is active in, HDA PMID:16823372 | located in, IEA
- gyp3: is active in, IBA | located in, EXP PMID:16823372; IEA
- dpm2: is active in, HDA PMID:16823372
- tif302: is active in, IDA PMID:15904532 | located in, IDA PMID:15904532; IEA
- pom2: is active in, HDA PMID:16823372; IBA | located in, IEA
- mug14: is active in, IDA PMID:34086083 | located in, IEA
- thr1 (homoserine kinase): is active in, HDA PMID:16823372
- opa3: is active in, HDA PMID:16823372
- nup45: is active in, HDA PMID:16823372 | located in, IEA
- tif301: is active in, HDA PMID:16823372 | located in, IEA
- dcd1: is active in, IBA | located in, EXP PMID:16823372; IEA
- nup85: located in, EXP PMID:16823372; IEA
- suc22: is active in, IDA PMID:12695334 | located in, IEA
- erg1: is active in, HDA PMID:16823372
- ure6: is active in, HDA PMID:16823372 | located in, IEA
- art1: is active in, IDA PMID:25473118 | located in, IEA
- cki1: is active in, IDA PMID:8163505; IBA | located in, IEA
- rps2 (40S ribosomal protein uS5): located in, EXP PMID:16823372; IEA
- SPOM_SPAP11E10.01: is active in, HDA PMID:16823372; IBA
- imp2: is active in, HDA PMID:16823372; IDA (existence overlaps mitotic interphase) PMID:21885283; IBA
- fra2: is active in, IDA (existence overlaps cellular response to iron ion starvation) PMID:24897379; IDA (existence overlaps cellular response to iron ion) PMID:24897379
- gep3 (GTPase-like protein): is active in, HDA PMID:16823372
- mgr2: is active in, HDA PMID:16823372
- tel2: is active in, IDA PMID:34686329 | located in, IEA
- atg13: is active in, HDA PMID:16823372 | located in, IEA
- pno1: located in, EXP PMID:16823372; IEA
- rna1: is active in, IDA PMID:15317843; IDA (existence overlaps meiotic prophase II) PMID:20970342; IDA (existence overlaps meiotic metaphase II) PMID:20970342; IDA (existence overlaps meiotic telophase II) PMID:20970342; 3 more | located in, IEA
- dcp2: is active in, HDA PMID:16823372; IDA (existence overlaps cellular response to heat) PMID:20547592; IBA
- uba1: is active in, IDA PMID:9168469; IBA | located in, IEA
- gdi1: is active in, HDA PMID:16823372
- tmf1: is active in, HDA PMID:16823372 | located in, IEA
- sst2: is active in, HDA PMID:20838651 | located in, IEA
- rng2: is active in, IDA (existence overlaps mitotic interphase) PMID:14602073; HDA PMID:16823372
- cts1: is active in, HDA PMID:16823372; IBA
- btn1: is active in, IDA PMID:18346214
- tfx1: is active in, IBA | located in, EXP PMID:16823372; IEA
- end4: is active in, HDA PMID:16823372
- zfs1: located in, EXP PMID:16823372; IEA
- srk1: is active in, IDA (existence overlaps single-celled organism vegetative growth phase) PMID:12080074; IDA (existence overlaps single-celled organism vegetative growth phase) PMID:12589433; IDA PMID:15629716; IBA | located in, IEA
- rpl3402: located in, EXP PMID:16823372; IEA
- rpl1102: located in, EXP PMID:16823372; IEA
- acp1: located in, EXP PMID:15743909; IEA
- SPOM_SPAC922.04: is active in, HDA PMID:16823372
- pca1: is active in, HDA PMID:16823372; IBA | located in, IEA
- ksg1: is active in, HDA PMID:16823372 | located in, IEA
- mug125: is active in, HDA (existence overlaps mitotic cell cycle phase) PMID:22146723 | located in, IEA
- rps2801: located in, EXP PMID:16823372; IEA
- rpl26: located in, EXP PMID:16823372; IEA
- ssp1: is active in, IDA PMID:10233158; IDA (existence overlaps single-celled organism vegetative growth phase) PMID:24451546; IDA PMID:24508166; IDA PMID:7628434; 1 more | located in, IEA
- duf8901: located in, EXP PMID:16823372; IEA
- cnd1: is active in, IDA (existence overlaps mitotic interphase) PMID:10485849 | located in, IEA
- mrpl9: is active in, HDA PMID:16823372 | located in, IEA
- rps1702: located in, EXP PMID:16823372; IEA
- pxd1: is active in, HDA (existence overlaps mitotic cell cycle phase) PMID:22146723
- gtb1: is active in, IDA PMID:12402243; IBA
- otg2: is active in, HDA PMID:16823372; IBA | located in, IEA
- pat1: is active in, HDA PMID:16823372; IBA
- ssp2: is active in, HDA PMID:16823372; IDA PMID:22375066; IDA PMID:28600551 | located in, IEA
- atg20: is active in, HDA PMID:16823372 | located in, IEA
- rps2502: located in, EXP PMID:16823372; IEA
- rps2802: located in, EXP PMID:16823372; IEA
- mid2 (septin ring organizing protein): is active in, HDA PMID:16823372
- ear1: is active in, HDA PMID:16823372 | located in, IEA
- iah1: is active in, HDA PMID:16823372 | located in, IEA
- mug146: is active in, HDA PMID:16823372 | located in, IEA
- rpl4302: located in, EXP PMID:16823372; IEA
- ppp16: located in, EXP PMID:16823372; IEA
- SPOM_SPCC297.05: located in, EXP PMID:16823372; IEA
- acs1 (acetyl-CoA ligase): is active in, IDA PMID:23091701
- cgs1: is active in, IDA PMID:18621924; IDA (existence overlaps cellular response to calcium ion) PMID:27756188
- cid16: is active in, HDA PMID:16823372
- alp7: is active in, IDA (existence overlaps mitotic interphase) PMID:19606211 | located in, IEA
- rpl302: located in, EXP PMID:16823372; IEA
- ppc1: is active in, IDA PMID:23091701; IBA | located in, IEA
- mug114: is active in, HDA PMID:16823372 | located in, IEA
- rps801: located in, EXP PMID:16823372; IEA
- rad9: is active in, IDA PMID:8846774
- rpl1201: located in, EXP PMID:16823372; IEA
- chc1: is active in, HDA PMID:16823372 | located in, IEA
- pdc2: is active in, HDA PMID:16823372 | located in, EXP PMID:28031482; IEA
- ppk9: is active in, HDA PMID:16823372; IDA PMID:22140232 | located in, IEA
- fps1: located in, EXP PMID:16823372; IEA
- dbl2: is active in, HDA (existence overlaps mitotic cell cycle phase) PMID:22146723
- fub1: located in, EXP PMID:16823372; IEA
- pma1: is active in, HDA PMID:16823372
- SPOM_SPCC576.17C: is active in, HDA PMID:16823372
- SPOM_SPAC30C2.08 (uncharacterized protein): is active in, IBA | located in, EXP PMID:16823372; IEA
- rrp1: is active in, IDA (existence overlaps single-celled organism vegetative growth phase) PMID:19185548; IBA | located in, IEA
- tsc1: is active in, HDA PMID:16823372 | located in, IEA
- uch1: is active in, HDA PMID:20838651; IBA
- gle1 (nucleoporin Gle1): is active in, IDA PMID:18758733; IBA | located in, IEA
- trm1: located in, EXP PMID:37805140; IEA
- gaf1: is active in, IDA (existence overlaps cellular response to glucose starvation) PMID:26152587; IDA (existence overlaps single-celled organism vegetative growth phase) PMID:26152587
- did4: is active in, HDA PMID:16823372 | located in, IEA
- pdc1: is active in, HDA PMID:16823372
- rps27: located in, EXP PMID:16823372; IEA
- SPOM_SPBPB2B2.07C: is active in, HDA PMID:16823372 | located in, IEA
- phb1: is active in, HDA PMID:16823372 | located in, IEA
- rpn7 (proteasome regulatory particle lid subunit RPN7): located in, EXP PMID:16823372; IEA
- sac32: is active in, IBA | located in, EXP PMID:16823372; IEA
- hac1: located in, EXP PMID:16823372; IEA
- ubp2: is active in, HDA PMID:20838651
- SPOM_SPAPB24D3.02C: is active in, HDA PMID:16823372; EXP PMID:23813957
- git7: is active in, IDA PMID:12456004 | located in, IEA
- nep1: is active in, IDA PMID:15769255 | located in, IEA
- par1: is active in, IDA PMID:10757751; IDA (existence overlaps mitotic interphase) PMID:11707284 | located in, IEA
- cnd2: is active in, IDA (existence overlaps mitotic cell cycle phase) PMID:10485849 | located in, IEA
- SPOM_SPAC1039.01: is active in, HDA PMID:16823372
- pek1: is active in, IDA PMID:16291757
- vps54: is active in, HDA PMID:16823372
- mug166: is active in, HDA (existence overlaps mitotic cell cycle phase) PMID:22146723 | located in, IEA
- meu31: is active in, HDA PMID:16823372
- mde6: is active in, HDA PMID:16823372; IBA
- rps802: located in, EXP PMID:16823372; IEA
- SPOM_SPAC3C7.04: is active in, HDA PMID:16823372 | located in, IEA
- rps1602: located in, EXP PMID:16823372; IEA
- mug110 (protein mug110): is active in, HDA (existence overlaps mitotic cell cycle phase) PMID:22146723
- mug184: is active in, HDA (existence overlaps mitotic cell cycle phase) PMID:22146723
- ubi2: located in, EXP PMID:16823372; IEA
- msd1: is active in, HDA PMID:16823372 | located in, IEA
- tif313: is active in, IDA PMID:15904532 | located in, IEA
- SPOM_SPCC663.18: is active in, NAS
- rpl3702: located in, EXP PMID:16823372; IEA
- sib2: is active in, HDA PMID:16823372 | located in, IEA
- erf1 (cytoplasmic translation release factor class I eRF1): located in, NAS PMID:19417105; IEA
- spg4: is active in, HDA PMID:16823372; IBA | located in, IEA
- rps2601: located in, EXP PMID:16823372; IEA
- rcd1 (CCR4-NOT complex subunit Rcd1): is active in, HDA PMID:16823372
- ftm2: located in, EXP PMID:16823372; IEA
- rpt3: is active in, HDA PMID:16823372 | located in, IEA
- SPOM_SPAC1327.01C: is active in, HDA PMID:16823372 | located in, IEA
- prz1: is active in, IDA PMID:12637524; IDA PMID:16928959; IDA (existence overlaps single-celled organism vegetative growth phase) PMID:17287531; IDA PMID:27756188 | located in, IEA
- rpl801: located in, EXP PMID:16823372; IEA
- rps602 (40S ribosomal protein eS6): located in, EXP PMID:16823372; IEA
- ade4: is active in, HDA PMID:16823372; IBA
- pim1: is active in, IDA PMID:7687541; IBA
- pac3: is active in, HDA PMID:16823372 | located in, IEA
- SPOM_SPCC1672.09: is active in, HDA PMID:16823372 | located in, IEA
- tho7: located in, EXP PMID:16823372; IEA
- ies6: is active in, HDA PMID:16823372
- sde2: located in, EXP PMID:28947618; IEA
- spo5: is active in, HDA PMID:16823372; IDA (existence overlaps meiotic prophase I) PMID:16896214 | located in, IEA
- stb3: located in, EXP PMID:16823372; IEA
- grx4: is active in, IDA PMID:15796926; IDA (existence overlaps cellular response to iron ion starvation) PMID:24897379; IDA (existence overlaps cellular response to iron ion) PMID:24897379 | located in, IEA
- efm4: is active in, IBA | located in, EXP PMID:16823372; IEA
- rps1802: located in, EXP PMID:16823372; IEA
- pik3 (phosphatidylinositol 3-kinase Pik3): is active in, HDA PMID:16823372; IBA
- sea4: is active in, HDA PMID:16823372; IBA
- alp21: is active in, IDA PMID:10341216; IBA
- idh1: is active in, HDA PMID:16823372
- sks2 (ribosome-associated molecular chaperone Sks2): is active in, IBA | located in, EXP PMID:16823372; IEA
- pyp2: is active in, IDA (existence overlaps cellular response to osmotic stress) PMID:10233152 | located in, IEA
- puf2: is active in, HDA PMID:16823372 | located in, IEA
- pho1: is active in, IDA PMID:2381421; IMP PMID:3005272; IDA PMID:3732265
- dnm1: is active in, HDA PMID:16823372; IDA PMID:19373772; IBA | located in, IEA
- prm1: is active in, HDA PMID:16823372
- arg3: is active in, HDA PMID:16823372 | located in, IEA
- rpl2102: located in, EXP PMID:16823372; IEA
- tsc3: is active in, HDA PMID:16823372
- pcm2: is active in, HDA PMID:16823372; IBA
- rps1801: located in, EXP PMID:16823372; IEA
- tco89: is active in, HDA PMID:16823372 | located in, IEA
- vid27: is active in, HDA PMID:16823372; IBA | located in, IEA
- tbc13: is active in, HDA (existence overlaps mitotic cell cycle phase) PMID:22146723; IBA | located in, IEA
- cap1 (adenylyl cyclase-associated protein Cap1): is active in, HDA PMID:16823372; IBA
- par2: located in, EXP PMID:10757751; IEA
- sfi1: located in, EXP PMID:16823372; IEA
- mug117: is active in, HDA PMID:16823372
- rpl1101: located in, EXP PMID:16823372; IEA
- sno1: is active in, HDA PMID:16823372 | located in, IEA
- SPOM_SPCC569.07: located in, EXP PMID:16823372; IEA
- rpl14: located in, EXP PMID:16823372; IEA
- spo14: is active in, HDA PMID:16823372
- SPOM_SPAC18G6.12C: is active in, HDA PMID:16823372
- vps53: is active in, HDA PMID:16823372 | located in, IEA
- eft201: is active in, HDA PMID:16823372 | located in, IEA
- cct5: is active in, HDA PMID:16823372 | located in, IEA
- trp1322: is active in, HDA PMID:16823372 | located in, IEA
- vps5: is active in, HDA PMID:16823372 | located in, IEA
- nse5: located in, EXP PMID:16823372; IEA
- sla1: located in, IDA PMID:17308035
- rpl4101: located in, EXP PMID:16823372; IEA
- pof7: is active in, HDA PMID:16823372; IBA | located in, IEA
- inp53: is active in, IBA | located in, EXP PMID:16823372; IEA
- sfp47: is active in, HDA PMID:16823372 | located in, EXP PMID:20838651; IEA
- SPOM_SPAC15A10.06: is active in, HDA PMID:16823372
- byr4: is active in, IDA PMID:10799520 | located in, IEA
- sen2 (tRNA-splicing endonuclease catalytic subunit Sen2): is active in, HDA PMID:16823372; IBA
- fic1: located in, EXP PMID:16823372; IEA
- hub1: is active in, IDA PMID:15569151 | located in, IEA
- spn1: is active in, HDA PMID:16823372
- ade3: is active in, HDA PMID:10759889; HDA PMID:16823372; IBA | located in, IEA
- vps8: is active in, HDA PMID:16823372 | located in, IEA
- pab2: is active in, IDA PMID:19336419; IBA
- gst1: is active in, IDA PMID:12063243; IBA | located in, IEA
- mok13: is active in, IDA (part of ascospore) PMID:16420355
- ste11: is active in, IDA PMID:20634885; IDA (existence overlaps single-celled organism vegetative growth phase) PMID:21879336 | located in, IEA
- cpc2: is active in, IDA PMID:12972434; IDA PMID:15277777 | located in, ISS; IEA
- plc1 (phosphoinositide phospholipase C Plc1): is active in, HDA PMID:16823372
- gpx1: is active in, HDA PMID:16823372 | located in, EXP PMID:18162174; IEA
- gad8: is active in, IDA PMID:21035342; IDA PMID:26912660; IBA | part of, IDA PMID:26912660
- rps2401: located in, EXP PMID:16823372; IEA
- oxs1: is active in, IDA PMID:27664222 | located in, IEA
- naa40: is active in, HDA PMID:16823372 | located in, IEA
- rpl2402: located in, EXP PMID:16823372; IEA
- rpl22 (60S ribosomal protein eL22): located in, EXP PMID:16823372; IEA
- sds22: is active in, IDA PMID:15335873
- rpl3802: located in, EXP PMID:16823372; IEA
- rpl13: located in, EXP PMID:16823372; IEA
- fah2: is active in, HDA PMID:16823372 | located in, IEA
- ptk1: is active in, IDA PMID:23091701 | located in, EXP PMID:16823372; IEA
- rpl6: located in, EXP PMID:16823372; IEA
- ung1: is active in, IDA PMID:12810074 | located in, IEA
- pmp1: is active in, IDA PMID:16291757; IBA
- ypt3: is active in, IDA PMID:12181359 | located in, IEA | part of, IDA PMID:27630265
- mug72: is active in, HDA PMID:16823372; IBA | located in, IEA
- dip5: is active in, EXP PMID:23813957
- atg8: is active in, IDA PMID:17295836; IDA (existence overlaps single-celled organism vegetative growth phase) PMID:26624998
- aim22: is active in, HDA PMID:16823372; IBA | located in, IEA
- gal1: is active in, HDA PMID:16823372 | located in, IEA
- rpl3602: located in, EXP PMID:16823372; IEA
- rps13: located in, EXP PMID:16823372; IEA
- tps1: located in, EXP PMID:16823372; IEA
- met6: is active in, IBA | located in, EXP PMID:16823372; IEA
- lys12: is active in, HDA PMID:16823372 | located in, IEA
- set1 (histone H3-K4 methyltransferase Set1): is active in, HDA PMID:16823372
- naa15: is active in, HDA PMID:16823372; IBA | located in, IEA
- cdc2: is active in, EXP (existence overlaps mitotic G1 phase) PMID:11683390; EXP (existence overlaps mitotic S phase) PMID:11683390; EXP (existence overlaps mitotic G2 phase) PMID:11683390; EXP (existence overlaps mitotic prophase) PMID:11683390; 4 more | located in, IEA
- tpx1: is active in, IDA PMID:22245228; IDA PMID:22344694 | located in, EXP PMID:24316080; IEA
- php5: is active in, HDA PMID:16823372
- mug74: is active in, HDA PMID:16823372; HDA (existence overlaps mitotic cell cycle phase) PMID:22146723 | located in, IEA
- edc3 (mRNA-decapping enhancer Edc3): is active in, HDA PMID:16823372
- yhb1: is active in, IBA | located in, EXP PMID:16823372; IEA
- txl1: is active in, IDA PMID:17476701; IDA PMID:24268782 | located in, EXP PMID:16823372; IEA
- SPOM_SPCC1393.12: is active in, HDA PMID:16823372 | located in, IEA
- cip1: is active in, IDA PMID:16407405; IBA | located in, IEA
- dis32: is active in, HDA PMID:10759889 | located in, IDA PMID:23503588; IEA
- adn2: is active in, HDA PMID:16823372 | located in, IEA
- mto2: is active in, HDA PMID:16823372 | located in, IEA
- rqc1: located in, EXP PMID:16823372; IEA
- grs1: is active in, IGI with SGD:S000000325 PMID:10874035; HDA PMID:16823372; IBA | located in, IEA
- mrpl22: is active in, HDA PMID:16823372
- ppr4: is active in, HDA PMID:16823372
- uvi31: located in, EXP PMID:16823372; IEA
- gyp7: located in, EXP PMID:16823372; IEA
- mat1-Mi: is active in, EXP PMID:30089908 | located in, IEA
- res2: is active in, HDA PMID:16823372; IBA
- pex13: is active in, HDA PMID:16823372
- xks1: located in, EXP PMID:16823372; IEA
- cid12: located in, EXP PMID:16823372; IEA
- tls1: located in, EXP PMID:16823372; IEA
- saf5: is active in, IDA PMID:24298023 | located in, IEA
- SPOM_SPBC21B10.09: is active in, HDA PMID:16823372
- rps1202 (40S ribosomal protein eS12): located in, EXP PMID:16823372; IEA
- SPOM_SPAP27G11.12: is active in, HDA (existence overlaps mitotic cell cycle phase) PMID:22146723 | located in, EXP PMID:16823372; IEA
- sts5: is active in, HDA PMID:16823372; IDA PMID:8886983 | located in, IEA
- otu1: is active in, HDA PMID:20838651 | located in, IEA
- SPOM_SPBC13E7.07: is active in, HDA PMID:16823372 | located in, IEA
- wis4: is active in, HDA PMID:16823372 | located in, IEA
- smd1: located in, EXP PMID:24298023; IEA
- nak1 (PAK-like kinase Nak1): is active in, IDA PMID:12427731; IBA | located in, IEA
- mlg1: is active in, HDA PMID:16823372
- otu2 (OUT family ubiquitin-specific cysteine protease Otu2): is active in, HDA PMID:20838651 | located in, IEA
- eki1: is active in, IBA | located in, EXP PMID:16823372; IEA
- ppb1: is active in, IDA (existence overlaps mitotic interphase) PMID:23956092; IBA
- sec8: is active in, HDA PMID:16823372 | located in, EXP PMID:16141239; IEA
- tea2: is active in, HDA PMID:16823372
- cdc48: is active in, IDA PMID:15507118
- vps32: is active in, HDA PMID:16823372 | located in, IEA
- nmt1: located in, EXP PMID:16823372; IEA
- SPOM_SPAC57A10.07: is active in, HDA PMID:16823372
- clc1: is active in, HDA PMID:16823372
- rpn11: is active in, IDA (existence overlaps cell quiescence) PMID:20133687; IDA PMID:9822592; IBA
- wat1: located in, EXP PMID:16823372; IEA
- idi1: located in, EXP PMID:16823372; IEA
- hsp3101: is active in, IDA PMID:24758716; IBA | located in, EXP PMID:16823372; IEA
- erh1: is active in, IDA PMID:23145069 | located in, IEA
- apl4: is active in, HDA PMID:16823372
- pep3: is active in, HDA PMID:16823372
- tsr3: is active in, ISO; IBA | located in, IEA
- xdj1: is active in, HDA PMID:16823372
- mug62: is active in, HDA PMID:16823372 | located in, IEA
- nep2: is active in, HDA PMID:10759889 | located in, IEA
- dak2 (dihydroxyacetone kinase Dak2): is active in, HDA PMID:16823372
- mca1: is active in, IDA (existence overlaps mitotic cell cycle phase) PMID:41984257
- nup211: is active in, HDA PMID:16823372 | located in, IEA
- SPOM_SPAPB17E12.09: is active in, IDA PMID:16823372 | located in, IEA
- kms2: is active in, HDA PMID:10759889; HDA PMID:16823372 | located in, IEA
- ppr5: is active in, HDA PMID:16823372
- rpl3601: located in, EXP PMID:16823372; IEA
- lsb1: is active in, HDA PMID:16823372 | located in, IDA PMID:25040903 | part of, IDA PMID:26542710
- hom2: is active in, HDA PMID:16823372
- arp3: is active in, HDA PMID:16823372
- pub1 (HECT-type ubiquitin-protein ligase E3 Pub1): is active in, IDA PMID:11956316; IBA | located in, IEA
- fta4: is active in, HDA PMID:16823372
